# methylglyoxal catabolic process

Organism: Escherichia coli K-12
Source: Gene Ontology annotations
Aspect: biological process
Evidence codes: IBA biological aspect of ancestor; IDA direct assay; IEA electronic annotation; IMP mutant phenotype

The chemical reactions and pathways resulting in the breakdown of methylglyoxal, CH3-CO-CHO, the aldehyde of pyruvic acid.

Genes annotated directly (10):
- dkgA (methylglyoxal reductase DkgA): acts upstream of or within, IMP PMID:16077126 | involved in, IBA
- dkgB (methylglyoxal reductase DkgB): acts upstream of or within, IMP PMID:16077126 | involved in, IBA
- gldA (L-1,2-propanediol dehydrogenase/glycerol dehydrogenase): acts upstream of or within, IMP PMID:18632294
- gloA (lactoylglutathione lyase): involved in, IBA
- gloB (hydroxyacylglutathione hydrolase GloB): involved in, IEA
- gpr (L-glyceraldehyde 3-phosphate reductase): acts upstream of or within, IMP PMID:12583903 | involved in, IEA; IBA
- hchA (protein/nucleic acid deglycase 1): involved in, IBA
- yajL (protein/nucleic acid deglycase 3): involved in, IBA
- yeaE (methylglyoxal reductase YeaE): acts upstream of or within, IDA PMID:16077126
- yhbO (protein/nucleic acid deglycase 2): involved in, IEA

Identifier: GO:0051596
Synonyms: methylglyoxal breakdown; methylglyoxal catabolism; methylglyoxal degradation
Parent terms: is a methylglyoxal metabolic process; is a ketone catabolic process; is a aldehyde catabolic process; is a cellular detoxification of methylglyoxal
